Organism: Homo sapiens
Source: Enrichr library PFOCR Pathways 2023
Set type: genes read from a pathway figure of a published paper
Resource: https://pfocr.wikipathways.org/

Genes (13):
SMO IHH DHH GLI1 GLI3 SUFU STK36 HHIP PTCH2 GLI2 PTCH1 SHH KIF7

Set: PMC3691204 F1
Study: PMC3691204
